GO term: atrial cardiac muscle cell to AV node cell communication
Species: Rattus norvegicus
Database: Gene Ontology annotations
Description: The process that mediates interactions between an atrial cardiomyocyte and its surroundings that contributes to the process of the atrial cardiomyocyte communicating with an AV node cell in cardiac conduction. Encompasses interactions such as signaling or attachment between one cell and another cell, between a cell and an extracellular matrix, or between a cell and any other aspect of its environment.
Identifier: GO:0086066
Synonyms: atrial cardiomyocyte to atrioventricular node cell communication; atrial cardiomyocyte to AV node cell communication
Parent terms: is a cell communication involved in cardiac conduction
Child terms with annotated genes: atrial cardiac muscle cell to AV node cell signaling (11); atrial cardiac muscle cell to AV node cell communication by electrical coupling (1)
Aspect: biological process
Evidence codes: ISO sequence orthology

Genes annotated directly (1):
- Ank2 (ankyrin 2): involved in, ISO

Further genes annotated to more specific terms (11):
- Kcna5 (potassium voltage-gated channel subfamily A member 5)
- Nup155 (nucleoporin 155)
- Gja5 (gap junction protein, alpha 5)
- Cacna1c (calcium voltage-gated channel subunit alpha1 C)
- Cacnb2 (calcium voltage-gated channel auxiliary subunit beta 2)
- Kcne5 (potassium voltage-gated channel subfamily E regulatory subunit 5)
- Kcnj5 (potassium inwardly-rectifying channel, subfamily J, member 5)
- Scn5a (sodium voltage-gated channel alpha subunit 5)
- Kcnn2 (potassium calcium-activated channel subfamily N member 2)
- Scn3b (sodium voltage-gated channel beta subunit 3)
- Kcnq1 (potassium voltage-gated channel subfamily Q member 1)
